Organism: Homo sapiens
Source: Enrichr library DisGeNET
Set type: genes associated with a disease
Resource: https://www.disgenet.org

Genes (13):
- NOBOX (NOBOX oogenesis homeobox)
- CYP11B1 (cytochrome P450 family 11 subfamily B member 1)
- INHA (inhibin subunit alpha)
- INHBB (inhibin subunit beta B)
- CD44 (CD44 molecule (IN blood group))
- NR0B1 (nuclear receptor subfamily 0 group B member 1)
- STON1-GTF2A1L (STON1-GTF2A1L readthrough)
- LHCGR (luteinizing hormone/choriogonadotropin receptor)
- LGR6 (leucine rich repeat containing G protein-coupled receptor 6)
- TSHR (thyroid stimulating hormone receptor)
- FOXL2 (forkhead box L2)
- FSHR (follicle stimulating hormone receptor)
- POMC (proopiomelanocortin)

Set: Familial Testotoxicosis
